Organism: Drosophila melanogaster
Source: FlyEnrichr library GO Biological Process GeneRIF
Set type: genes linked to the term through PubMed papers that mention both

Genes (10):
- bsk (basket)
- dpp (decapentaplegic)
- Egfr (Epidermal growth factor receptor)
- ey (eyeless)
- grh (grainy head)
- ovo (ovo)
- scaf (scarface)
- shot (short stop)
- SoxN (SoxNeuro)
- vvl (ventral veins lacking)

Gene set: morphogenesis of embryonic epithelium (GO:0016331)
